Organism: Homo sapiens
Source: DisGeNET, all sources
Class: Disease or Syndrome

Score 0.1 to 0.3 (1):
- ITGA3 (integrin subunit alpha 3)

Score below 0.1, mostly text-mined (12):
- ALB (albumin)
- DAO (D-amino acid oxidase)
- ICAM1 (intercellular adhesion molecule 1)
- IGFBP1 (insulin like growth factor binding protein 1)
- KCNJ16 (potassium inwardly rectifying channel subfamily J member 16)
- S100B (S100 calcium binding protein B)
- SCN5A (sodium voltage-gated channel alpha subunit 5)
- TAC1 (tachykinin precursor 1)
- VCL (vinculin)
- SLC4A4 (solute carrier family 4 member 4)
- PHOX2B (paired like homeobox 2B)
- TRPM8 (transient receptor potential cation channel subfamily M member 8)

Disease: Acidosis, Respiratory
UMLS: C0001127
